phospholipase c-activating angiotensin-activated signaling pathway
Homo sapiens, Harmonizome dataset GO Biological Process Annotations

An angiotensin-mediated signaling pathway where the activated receptor transmits the signal via Gq-mediated activation of phospholipase C (PLC). PLC hydrolyses phosphatidylinositol 4,5-bisphosphate (PIP2) into the second messengers inositol-1,4,5,-triphosphate (IP3) and diacylglycerol (DAG). DAG activates protein kinase C (PKC), whilst IP3 binds intracellular receptors to induce the release of Ca2+ from intracellular stores. (Gene Ontology, GO_0086097)

Link: http://amigo.geneontology.org/amigo/term/GO:0086097
Set type: biological process
Association: gene-biological process associations from curated gene annotations
Measurement: association by literature curation

Genes (1):
- AGTR1 (angiotensin II receptor type 1)
